# protein C-terminal carboxyl O-methyltransferase activity

Organism: Canis lupus familiaris
Source: Gene Ontology annotations
Aspect: molecular function
Evidence codes: IEA electronic annotation

Catalysis of the transfer of a methyl group to the oxygen atom of a carboxyl group at the C-terminal of a protein.

Genes annotated directly (1):
- LCMT1 (leucine carboxyl methyltransferase 1): enables, IEA

Further genes annotated to more specific terms (1):
GPR153

Identifier: GO:0003880
Synonyms: C-terminal protein carboxyl methyltransferase activity
Parent terms: is a protein carboxyl O-methyltransferase activity
Child terms with annotated genes: protein C-terminal S-isoprenylcysteine carboxyl O-methyltransferase activity (1); protein C-terminal leucine carboxyl O-methyltransferase activity (1)
